GO term: ammonium channel activity
Species: Xenopus laevis
Database: Gene Ontology annotations
Description: Enables the energy-independent facilitated diffusion of ammonium through a transmembrane aqueous pore or channel.
Identifier: GO:0008519
Parent terms: is a channel activity
Aspect: molecular function
Evidence codes: IEA electronic annotation

Genes annotated directly: enables, IEA (6):
rhag.S rhbg.L rhbg.S rhcg.L rhcg.S rhd.S
